REV-5901
Homo sapiens, DGIdb

Targets (4):
- HPGD (15-hydroxyprostaglandin dehydrogenase): DTC
- IDH1 (isocitrate dehydrogenase (NADP(+)) 1): DTC
- RECQL (RecQ like helicase): DTC
- TARDBP (TAR DNA binding protein): DTC
